Organism: Drosophila melanogaster
Source: Gene Ontology annotations
Aspect: cellular component
Evidence codes: IEA electronic annotation

Genes annotated directly (2):
- Chc (Clathrin heavy chain): part of, IEA
- Clc (Clathrin light chain): part of, IEA

Further genes annotated to more specific terms (9):
- AP-1sigma (Adaptor Protein complex 1, sigma subunit)
- VAChT (Vesicular acetylcholine transporter)
- AP-1gamma (Adaptor Protein complex 1, gamma subunit)
- AP-1-2beta (Adaptor Protein complex 1/2, beta subunit)
- AP-2mu (Adaptor Protein complex 2, mu subunit)
- AP-2alpha (Adaptor Protein complex 2, alpha subunit)
- AP-2sigma (Adaptor Protein complex 2, sigma subunit)
- AP-1mu (Adaptor Protein complex 1, mu subunit)
- Afti (Aftiphilin)

GO term: clathrin coat of trans-Golgi network vesicle
A clathrin coat found on a vesicle of the trans-Golgi network.
Identifier: GO:0030130
Synonyms: clathrin coat of TGN vesicle
Parent terms: is a clathrin vesicle coat; part of Golgi apparatus; part of trans-Golgi network transport vesicle membrane
Child terms with annotated genes: AP-1 adaptor complex (9)
